GOBP_CORNIFICATION
Mus musculus, MSigDB 2026.2.Mm, GO biological process

cornification

Exact source: GO:0070268

Members (10):
Casp14, Cdsn, Cers3, Cyp26b1, Krt1, Krt10, Krt2, Sprr1a, Tgm1, Tmem79
